Organism: Mus musculus
Source: Mouse Genome Informatics, Mammalian Phenotype annotations of single-gene genotypes

Genes whose perturbation gives this phenotype (27):
- Agtr2 (angiotensin II receptor, type 2): Agtr2<tm1Tin>/Y PMID:19004830
- Atf4 (activating transcription factor 4): Atf4<tm1Tow>/Atf4<tm1Tow> PMID:15109498
- Cav1 (caveolin 1, caveolae protein): Cav1<tm1Mls>/Cav1<tm1Mls> PMID:17550335
- Ccr2 (C-C motif chemokine receptor 2): Ccr2<tm1Ifc>/Ccr2<tm1Ifc> PMID:19330010
- Cebpb (CCAAT/enhancer binding protein beta): Cebpb<tm1.1Acle>/Cebpb<tm1.1Acle> PMID:19440205
- Col1a1 (collagen, type I, alpha 1): Col1a1<M1Jrt>/Col1a1<+> PMID:24443344
- Cyp19a1 (cytochrome P450, family 19, subfamily a, polypeptide 1): Cyp19a1<tm1Toda>/Cyp19a1<tm1Toda> PMID:11162635
- Farp2 (FERM, RhoGEF and pleckstrin domain protein 2): Farp2<tm1Akum>/Farp2<tm1Akum> PMID:20702777
- Hivep3 (human immunodeficiency virus type I enhancer binding protein 3): Hivep3<tm1Glm>/Hivep3<tm1Glm> PMID:23945236
- Igf2 (insulin-like growth factor 2): Igf2<tm1Snha>/Igf2<+> PMID:21148188
- Jak1 (Janus kinase 1): Jak1<M1Mhda>/Jak1<+> PMID:23791841
- Klf10 (Kruppel-like transcription factor 10): Klf10<tm1Sub>/Klf10<tm1Sub> PMID:16876494
- Lrp5 (low density lipoprotein receptor-related protein 5): Lrp5<tm3.2Mawa>/Lrp5<tm3.2Mawa> PMID:23945236
- Naca (nascent polypeptide-associated complex alpha polypeptide): Naca<tm1.1Star>/Naca<tm1.1Star> PMID:19884350
- Notch2 (notch 2): Notch2<tm2.2Ecan>/Notch2<+> PMID:28592489
- Notch3 (notch 3): Notch3<em1Ecan>/Notch3<+> PMID:30042232
- Npr2 (natriuretic peptide receptor 2): Npr2<cn>/Npr2<cn> PMID:5713631
- Npr3 (natriuretic peptide receptor 3): Npr3<tm1Unc>/Npr3<tm1Unc> PMID:10377427
- Pax8 (paired box 8): Pax8<tm1Pgr>/Pax8<tm1Pgr> PMID:17932107
- Pthlh (parathyroid hormone-like peptide): Pthlh<tm1Hmk>/Pthlh<tm1Hmk> PMID:8314082
- Ptpn2 (protein tyrosine phosphatase, non-receptor type 2): Ptpn2<tm1Mtr>/Ptpn2<tm1Mtr> PMID:22590589
- Sbno2 (strawberry notch 2): Sbno2<tm1.1Aki>/Sbno2<tm1.1Aki> PMID:23980096
- Socs2 (suppressor of cytokine signaling 2): Socs2<tm1Vem>/Socs2<tm1Vem> PMID:18803233
- Src (src proto-oncogene, non-receptor tyrosine kinase): Src<tm1Sor>/Src<tm1Sor> PMID:1997203
- Tmem119 (transmembrane protein 119): Tmem119<tm1Tfur>/Tmem119<tm1Tfur> PMID:22416756
- Tmem64 (transmembrane protein 64): Tmem64<Gt(SYA242)Byg>/Tmem64<Gt(SYA242)Byg> PMID:23395171
- Tshr (thyroid stimulating hormone receptor): Tshr<hyt>/Tshr<hyt> PMID:17932107

Further genes annotated to more specific terms (112):
Tead3 Gulp1 Phospho1 Xylt1 Slc39a14 Zbtb40 Alpl Adipoq Tnfrsf11b Hfe Zfp467 Lmna Lgals3 Cnot3 Mgp Ppib Fig4 Gata1 Terc Lrrk1 Col1a2 Sfrp4 Fgfr3 Ctsk Galnt3
Kl Tars3 Rassf2 Clcn7 Idua Rps6ka3 Acbd5 Inpp5d Pdia3 Idh2 Chsy1 Mir188 Npffr2 Serpinf1 Ano5 hydro Mia3 Sost Plekhm1 Lrp4 Fzd9 Thra Nlrp3 Snx10 Ifngr1
Il10 Cd68 Scube2 Abcb4 Fam20c Tm4sf19 Stim1 Fos F2r Pls3 Csf1 Suco Mecom Abhd5 Twsg1 Siglec15 Galc Tnfrsf11a Jdp2 Cxxc5 Gt(ROSA)26Sor Ibsp Sqstm1 Clec11a Slc5a2
Ccn3 Runx2 Nbr1 Ciita Ptpre Son Smpd3 Apoe Cthrc1 Slc39a13 Col2a1 Fblim1 Ifitm5 Gas5 Tyrobp Sh3bp2 Ly6a Bbln Clec2d Ncor2 Wwox Fbn1 Inpp4b Slc5a1 Gna11
P3h1 Rin3 Ror2 Mcph1 Cldn18 Itln1 Dmp1 Akr1a1 Tnfsf11 Mir185 Tent5a Eif4e3

Phenotype: abnormal bone trabecula morphology
any structural anomaly of the network of intersecting plates and spicules in cancellous bone which form a meshwork of intercommunicating spaces filled with blood vessels and marrow; in mature bone, the trabeculae are aligned in parallel with the lines of major compressive or tensile force
Identifier: MP:0010867
Parent terms: is a abnormal trabecular bone morphology
Child terms with annotated genes: increased bone trabecula number (54); decreased bone trabecula number (71); absent bone trabeculae (5)
